# regulation of oxidoreductase activity

Organism: Mus musculus
Source: Gene Ontology annotations
Aspect: biological process
Evidence codes: ISO sequence orthology

Any process that modulates the frequency, rate or extent of oxidoreductase activity, the catalysis of an oxidation-reduction (redox) reaction, a reversible chemical reaction in which the oxidation state of an atom or atoms within a molecule is altered. One substrate acts as a hydrogen or electron donor and becomes oxidized, while the other acts as hydrogen or electron acceptor and becomes reduced.

Genes annotated directly (1):
- Ecsit (ECSIT signalling integrator): involved in, ISO

Further genes annotated to more specific terms (51):
- Akt1 (Akt serine/threonine kinase 1)
- Alox5 (arachidonate 5-lipoxygenase)
- Arg2 (arginase type II)
- Atp7a (ATPase, copper transporting, alpha polypeptide)
- Cav1 (caveolin 1, caveolae protein)
- Cav3 (caveolin 3)
- Ccs (copper chaperone for superoxide dismutase)
- Cnr1 (cannabinoid receptor 1)
- Cnr2 (cannabinoid receptor 2)
- Coa8 (cytochrome c oxidase assembly factor 8)
- Cyba (cytochrome b-245, alpha polypeptide)
- Ddah1 (dimethylarginine dimethylaminohydrolase 1)
- Esr1 (estrogen receptor 1 (alpha))
- Fdx1 (ferredoxin 1)
- Gch1 (GTP cyclohydrolase 1)
- Gla (galactosidase, alpha)
- Gnai2 (G protein subunit alpha i2)
- Gnai3 (G protein subunit alpha i3)
- Gsk3b (glycogen synthase kinase 3 beta)
- Gzma (granzyme A)
- Hsp90aa1 (heat shock protein 90, alpha (cytosolic), class A member 1)
- Il13 (interleukin 13)
- Il1b (interleukin 1 beta)
- Kras (Kras proto-oncogene, GTPase)
- Lep (leptin)
- Lgals9 (lectin, galactose binding, soluble 9)
- Lypla1 (lysophospholipase 1)
- Mt3 (metallothionein 3)
- Myo5a (myosin VA)
- Nmt1 (N-myristoyltransferase 1)
- Nod1 (nucleotide-binding oligomerization domain containing 1)
- Nos3 (nitric oxide synthase 3, endothelial cell)
- Nosip (nitric oxide synthase interacting protein)
- Nostrin (nitric oxide synthase trafficker)
- Oxa1l (oxidase assembly 1-like)
- Park7 (Parkinson disease (autosomal recessive, early onset) 7)
- Phb2 (prohibitin 2)
- Prdx5 (peroxiredoxin 5)
- Ptk2b (PTK2 protein tyrosine kinase 2 beta)
- Rfk (riboflavin kinase)
- Rgn (regucalcin)
- Ripk3 (receptor-interacting serine-threonine kinase 3)
- Sco1 (SCO1 cytochrome c oxidase assembly protein)
- Sdhaf4 (succinate dehydrogenase complex assembly factor 4)
- Sirt3 (sirtuin 3)
- Slc4a1 (solute carrier family 4 (anion exchanger), member 1)
- Sphk2 (sphingosine kinase 2)
- Szt2 (SZT2 subunit of KICSTOR complex)
- Taco1 (translational activator of mitochondrially encoded cytochrome c oxidase I)
- Tnf (tumor necrosis factor)
- Zdhhc21 (zinc finger, DHHC domain containing 21)

Identifier: GO:0051341
Synonyms: oxidoreductase regulator
Parent terms: is a regulation of catalytic activity
Child terms with annotated genes: regulation of nitric-oxide synthase activity (24); positive regulation of oxidoreductase activity (30); negative regulation of oxidoreductase activity (14); regulation of superoxide dismutase activity (4); regulation of cytochrome-c oxidase activity (8)
